Organism: Mus musculus
Source: Rat Genome Database disease ontology annotations
Evidence codes: IAGP association of genotype and phenotype; IDA direct assay; IEP expression pattern; IGI genetic interaction; IMP mutant phenotype; ISO sequence orthology

Genes annotated directly (82):
- Actg2 (actin, gamma 2, smooth muscle, enteric): ISO from ClinVar PMID:24676022
- Actl6a (actin-like 6A): ISO from ClinVar PMID:25741868
- Agt (angiotensinogen): IMP PMID:12399452 | treatment, ISO PMID:12399452
- Ankrd11 (ankyrin repeat domain 11): ISO from ClinVar PMID:25741868
- Aqp2 (aquaporin 2): IAGP PMID:16641094; IDA PMID:16641094
- Arid1b (AT-rich interaction domain 1B): ISO from ClinVar PMID:25741868
- Arv1 (ARV1 homolog, fatty acid homeostasis modulator): ISO from ClinVar PMID:25741868
- Asxl1 (ASXL transcriptional regulator 1): ISO from ClinVar PMID:25741868
- Atp13a2 (ATPase type 13A2): ISO from ClinVar PMID:25741868
- B3gat3 (beta-1,3-glucuronyltransferase 3): ISO from ClinVar PMID:16815917
- Bmp7 (bone morphogenetic protein 7): ISO from ClinVar PMID:27657687
- Braf (B-Raf proto-oncogene, serine/threonine kinase): ISO from ClinVar PMID:16439621
- Camk2b (calcium/calmodulin-dependent protein kinase II, beta): ISO from ClinVar PMID:28492532
- Cdc42 (cell division cycle 42): ISO from ClinVar PMID:25741868
- Clcnkb (chloride channel, voltage-sensitive Kb): ISO from ClinVar PMID:17185149
- Col4a1 (collagen, type IV, alpha 1): ISO from ClinVar PMID:17078022
- Crebbp (CREB binding protein): ISO from ClinVar PMID:16757948
- Csnk2b (casein kinase 2, beta polypeptide): ISO from ClinVar PMID:25741868
- Ddx3x (DEAD box helicase 3, X-linked): ISO from ClinVar PMID:25741868
- Dmd (dystrophin, muscular dystrophy): ISO from ClinVar PMID:25741868
- Ebf3 (early B cell factor 3): ISO from ClinVar PMID:25741868
- Egr1 (early growth response 1): ISO from CTD PMID:25015655
- Ercc2 (excision repair cross-complementing rodent repair deficiency, complementation group 2): ISO from ClinVar PMID:25741868
- Fbn1 (fibrillin 1): IEP PMID:15277214
- Fgd1 (FYVE, RhoGEF and PH domain containing 1): ISO from ClinVar PMID:14560308
- Fgfr2 (fibroblast growth factor receptor 2): ISO from ClinVar PMID:10067911
- Flna (filamin, alpha): ISO from ClinVar PMID:28492532
- Foxp1 (forkhead box P1): ISO from ClinVar PMID:28492532
- Frrs1l (ferric-chelate reductase 1 like): ISO from ClinVar PMID:23056405
- Gabrb2 (gamma-aminobutyric acid type A receptor subunit beta 2): ISO from ClinVar PMID:25741868
- Gli3 (GLI-Kruppel family member GLI3): ISO from ClinVar PMID:25741868
- Gnas (GNAS complex locus): ISO from ClinVar PMID:11784876
- Gnb2 (guanine nucleotide binding protein (G protein), beta 2): ISO from ClinVar PMID:25741868
- Havcr1 (hepatitis A virus cellular receptor 1): ISO PMID:21279810
- Hoxa11 (homeobox A11): ISO from ClinVar PMID:35253374
- Idh2 (isocitrate dehydrogenase 2 (NADP+), mitochondrial): ISO from ClinVar PMID:20171147; ISO from CTD PMID:27469509
- Il1b (interleukin 1 beta): ISO PMID:22150692
- Itpr1 (inositol 1,4,5-trisphosphate receptor 1): ISO from ClinVar PMID:28492532
- Kat6b (K(lysine) acetyltransferase 6B): ISO from ClinVar PMID:22265014
- Klhl40 (kelch-like 40): ISO from ClinVar PMID:23746549
- Kmt2a (lysine (K)-specific methyltransferase 2A): ISO from ClinVar PMID:22795537
- Lama1 (laminin, alpha 1): ISO from ClinVar PMID:28492532
- Lcn2 (lipocalin 2): ISO PMID:21279810
- Lrp5 (low density lipoprotein receptor-related protein 5): ISO from ClinVar PMID:25741868
- Ltbp4 (latent transforming growth factor beta binding protein 4): ISO from ClinVar PMID:19836010
- Magel2 (MAGE family member L2): ISO from ClinVar PMID:25473036
- Man2b1 (mannosidase 2, alpha B1): ISO from ClinVar PMID:16199547
- Map2k2 (mitogen-activated protein kinase kinase 2): ISO from ClinVar PMID:17366577
- Med12 (mediator complex subunit 12): ISO from ClinVar PMID:25741868
- Med13l (mediator complex subunit 13-like): ISO from ClinVar PMID:25741868
- mt-Nd5 (NADH dehydrogenase 5, mitochondrial): ISO from ClinVar PMID:18977334
- Naa15 (N(alpha)-acetyltransferase 15, NatA auxiliary subunit): ISO from ClinVar PMID:25741868
- Nf1 (neurofibromin 1): ISO from ClinVar PMID:11292340
- Notch2 (notch 2): ISO from ClinVar PMID:21378985
- Otoa (otoancorin): ISO from ClinVar PMID:28492532
- Pcgf2 (polycomb group ring finger 2): ISO from ClinVar PMID:25533962
- Pdcd1 (programmed cell death 1): IGI PMID:16352741
- Pdcd10 (programmed cell death 10): ISO from ClinVar PMID:24689081
- Pigq (phosphatidylinositol glycan anchor biosynthesis, class Q): ISO from ClinVar PMID:16199547
- Pik3ca (phosphatidylinositol-4,5-bisphosphate 3-kinase catalytic subunit alpha): ISO from ClinVar PMID:22209294
- Pms2 (PMS1 homolog2, mismatch repair system component): ISO from ClinVar PMID:21376568
- Ptger1 (prostaglandin E receptor 1 (subtype EP1)): ISO from CTD PMID:30641090
- Ptges (prostaglandin E synthase): ISO from CTD PMID:22430074
- Ptgs2 (prostaglandin-endoperoxide synthase 2): ISO from CTD PMID:22430074
- Ptpn11 (protein tyrosine phosphatase, non-receptor type 11): ISO from ClinVar PMID:11704759
- Rere (arginine glutamic acid dipeptide (RE) repeats): ISO from ClinVar PMID:25741868
- Rfxank (regulatory factor X-associated ankyrin-containing protein): ISO from ClinVar PMID:10803838
- Robo2 (roundabout guidance receptor 2): ISO from ClinVar PMID:25741868
- Ryr1 (ryanodine receptor 1, skeletal muscle): ISO from ClinVar PMID:23919265
- Sacs (sacsin): ISO from ClinVar PMID:25741868
- Setbp1 (SET binding protein 1): ISO from ClinVar PMID:25741868
- Slc2a10 (solute carrier family 2 (facilitated glucose transporter), member 10): ISO from ClinVar PMID:17935213
- Slc34a1 (solute carrier family 34 (sodium phosphate), member 1): IAGP PMID:18550648
- Sptan1 (spectrin alpha, non-erythrocytic 1): ISO from ClinVar PMID:25741868
- Tbx4 (T-box 4): ISO from ClinVar PMID:25741868
- Tbxas1 (thromboxane A synthase 1, platelet): ISO PMID:9261862
- Tfap2a (transcription factor AP-2, alpha): ISO from ClinVar PMID:21204207
- Trp63 (transformation related protein 63): ISO from ClinVar PMID:10535733
- Tsc1 (TSC complex subunit 1): ISO from ClinVar PMID:25741868
- Ugp2 (UDP-glucose pyrophosphorylase 2): ISO from ClinVar PMID:25741868
- Vars2 (valyl-tRNA synthetase 2, mitochondrial): ISO from ClinVar PMID:25741868
- Wdr44 (WD repeat domain 44): ISO from ClinVar PMID:25741868

Genes annotated directly: ISO from ClinVar (13):
Bdp1, Cic, Col2a1, Deaf1, Gabra4, Igdcc4, Kansl1, Kmt5b, Pglyrp3, Sox5, Sptbn4, Tubb5, Ube2a

Further genes annotated to more specific terms (7):
Bmp4 Hnrnpk Mmp9 Setd5 Tbx18 Timp1 Vhl

Disease: hydronephrosis
An urinary system disease that is characterized by swelling of one or both kidneys due to incomplete voiding of urine.
Identifier: DOID:11111
Synonyms: hydronephroses
Parent terms: is a urinary tract obstruction; is a kidney disease
Child terms with annotated genes: congenital anomalies of the kidney and urinary tract 2 (4); Au-Kline Syndrome (4)
